HYDROXYCHLOROQUINE
Homo sapiens, DGIdb

Targets (16):
- APP (amyloid beta precursor protein): NCI
- BRAF (B-Raf proto-oncogene, serine/threonine kinase): JAX-CKB
- CYP2D6 (cytochrome P450 family 2 subfamily D member 6 (gene/pseudogene)): NCI
- CYP3A4 (cytochrome P450 family 3 subfamily A member 4): PharmGKB
- CYP3A5 (cytochrome P450 family 3 subfamily A member 5): PharmGKB
- G6PD (glucose-6-phosphate dehydrogenase): FDA
- IL1A (interleukin 1 alpha): NCI
- MTR (5-methyltetrahydrofolate-homocysteine methyltransferase): PharmGKB
- PTGS2 (prostaglandin-endoperoxide synthase 2): NCI
- SLC19A1 (solute carrier family 19 member 1): PharmGKB
- TLR3 (toll like receptor 3): NCI
- TLR7 (toll like receptor 7): inhibitor; GuideToPharmacology, TTD, TdgClinicalTrial
- TLR9 (toll like receptor 9): inhibitor; GuideToPharmacology, TdgClinicalTrial
- TNF (tumor necrosis factor): NCI
- TYMS (thymidylate synthetase): PharmGKB
- TYMSOS (TYMS opposite strand RNA): PharmGKB
